Organism: Mus musculus
Source: SMPDB, Enrichment Map gene sets
Note: members projected from human orthologs

Genes (2):
Dct, Tyr

Pathway: Eumelanin Biosynthesis
Identifier: SMP0121124
